GO term: androgen biosynthetic process
Species: Danio rerio
Database: Gene Ontology annotations
Description: The chemical reactions and pathways resulting in the formation of androgens, C19 steroid hormones that can stimulate the development of male sexual characteristics.
Identifier: GO:0006702
Synonyms: androgen anabolism; androgen biosynthesis; androgen formation; androgen synthesis
Parent terms: is a androgen metabolic process; is a hormone biosynthetic process; is a steroid hormone biosynthetic process
Aspect: biological process
Evidence codes: IBA biological aspect of ancestor; IMP mutant phenotype

Genes annotated directly (2):
- hsd17b2 (hydroxysteroid 17-beta dehydrogenase 2): involved in, IBA
- vip (vasoactive intestinal peptide): acts upstream of or within, IMP PMID:38984720
